Organism: Homo sapiens
Source: DSigDB
Evidence: ChEMBL activity

Targets (1):
- EHMT2 (euchromatic histone lysine methyltransferase 2): Potency 1500.3 nM

Compound: Willardiine
